activation of protein kinase activity
Mus musculus, miEAA, miRPathDB GO Biological process mature

microRNAs (2):
mmu-miR-33-5p, mmu-miR-142a-5p
